Set: ap-3 adaptor complex
Species: Homo sapiens
Database: Harmonizome dataset COMPARTMENTS Text-mining Protein Localization Evidence Scores
Description: A heterotetrameric AP-type membrane coat adaptor complex that consists of beta3, delta, mu3 and sigma3 subunits and is found associated with endosomal membranes. AP-3 does not appear to associate with clathrin in all organisms. In at least humans, the AP-3 complex can be heterogeneric due to the existence of multiple subunit isoforms encoded by different genes (beta3A and beta3B, mu3A and mu3B, and sigma3A and sigma3B). (Gene Ontology, GO_0030123)
Set type: cellular component
Association: protein-cellular component associations from automated text-mining of biomedical literature
Measurement: association by text-mining

Genes (41):
- AP3S1 (adaptor related protein complex 3 subunit sigma 1)
- HPS1 (HPS1 biogenesis of lysosomal organelles complex 3 subunit 1)
- CDC42EP4 (CDC42 effector protein 4)
- AP3D1 (adaptor related protein complex 3 subunit delta 1)
- AGAP1 (ArfGAP with GTPase domain, ankyrin repeat and PH domain 1)
- BLOC1S6 (biogenesis of lysosomal organelles complex 1 subunit 6)
- RAB31 (RAB31, member RAS oncogene family)
- AP3B1 (adaptor related protein complex 3 subunit beta 1)
- UNC13D (unc-13 homolog D)
- MLST8 (MTOR associated protein MLST8)
- ARF1 (ARF GTPase 1)
- RAB32 (RAB32, member RAS oncogene family)
- USO1 (USO1 vesicle transport factor)
- AP1M2 (adaptor related protein complex 1 subunit mu 2)
- AP2M1 (adaptor related protein complex 2 subunit mu 1)
- ARF5 (ARF GTPase 5)
- LYST (lysosomal trafficking regulator)
- CD63 (CD63 molecule)
- CD1B (CD1b molecule)
- SNAPIN (SNAP associated protein)
- CLTC (clathrin heavy chain)
- TFRC (transferrin receptor)
- LAMP2 (lysosome associated membrane protein 2)
- STX2 (syntaxin 2)
- ALPG (alkaline phosphatase, germ cell)
- ALPL (alkaline phosphatase, biomineralization associated)
- ALPP (alkaline phosphatase, placental)
- SLC36A4 (solute carrier family 36 member 4)
- GSTM1 (glutathione S-transferase mu 1)
- PGRMC1 (progesterone receptor membrane component 1)
- STX4 (syntaxin 4)
- LAMP1 (lysosome associated membrane protein 1)
- MGAT4C (MGAT4 family member C)
- RAB27A (RAB27A, member RAS oncogene family)
- SNAP23 (synaptosome associated protein 23)
- RAP2B (RAP2B, member of RAS oncogene family)
- SAR1A (secretion associated Ras related GTPase 1A)
- ARF3 (ARF GTPase 3)
- RAB1B (RAB1B, member RAS oncogene family)
- ARF6 (ARF GTPase 6)
- SEPTIN5 (septin 5)
